Organism: Bos taurus
Source: Gene Ontology annotations
Aspect: biological process
Evidence codes: IEA electronic annotation

Genes annotated directly (1):
- SLC25A42 (solute carrier family 25 member 42): involved in, IEA

GO term: AMP transport
The directed movement of AMP, adenosine monophosphate, into, out of or within a cell, or between cells, by means of some agent such as a transporter or pore.
Identifier: GO:0080121
Synonyms: adenosine monophosphate transport
Parent terms: is a purine ribonucleotide transport; is a adenine nucleotide transport
